Organism: Homo sapiens
Source: Harmonizome dataset HuGE Navigator Gene-Phenotype Associations
Set type: phenotype
Association: gene-phenotype associations by automated GWAS curation
Measurement: genetic association by text-mining

Genes (16):
ACE, ATOH7, CDKN2A, CDKN2B, CDKN2B-AS1, CHEK2, CYP1B1, DCLK1, GSTM1, GSTT1, HSPA1A, OPTN, RERE, SCYL1, SIX1, SIX6

Set: Optic Nerve Diseases
